Organism: Mus musculus
Source: Enrichr library MGI Mammalian Phenotype Level 4 2024
Set type: genes associated with a phenotype
Resource: http://www.informatics.jax.org/

Genes (110):
- Aicda (activation-induced cytidine deaminase)
- Arhgef1 (Rho guanine nucleotide exchange factor 1)
- Atm (ataxia telangiectasia mutated)
- B2m (beta-2 microglobulin)
- Bach2 (BTB and CNC homology, basic leucine zipper transcription factor 2)
- Bcl10 (B cell leukemia/lymphoma 10)
- Bcl3 (B cell leukemia/lymphoma 3)
- Bcl6 (B cell leukemia/lymphoma 6)
- Blnk (B cell linker)
- Cd1d1 (CD1d1 antigen)
- Cd4 (CD4 antigen)
- Cd40 (CD40 antigen)
- Cd40lg (CD40 ligand)
- Cd59a (CD59a antigen)
- Cd79a (CD79A antigen (immunoglobulin-associated alpha))
- Cd79b (CD79B antigen)
- Cd81 (CD81 antigen)
- Cd84 (CD84 antigen)
- Cd86 (CD86 antigen)
- Cdh17 (cadherin 17)
- CHRFAM7A
- Chrna4 (cholinergic receptor, nicotinic, alpha polypeptide 4)
- Ciita (class II transactivator)
- Clec4d (C-type lectin domain family 4, member d)
- Ctss (cathepsin S)
- Cxcl9 (C-X-C motif chemokine ligand 9)
- Dck (deoxycytidine kinase)
- Cr2 (complement receptor 2)
- Dock2 (dedicator of cyto-kinesis 2)
- Dock8 (dedicator of cytokinesis 8)
- Fasl (Fas ligand)
- Fas (Fas cell surface death receptor)
- Fcer1g (Fc receptor, IgE, high affinity I, gamma polypeptide)
- Fcgrt (Fc fragment of IgG receptor and transporter)
- Galnt1 (polypeptide N-acetylgalactosaminyltransferase 1)
- Ggta1 (glycoprotein galactosyltransferase alpha 1, 3)
- H2ax (H2A.X variant histone)
- Hdac6 (histone deacetylase 6)
- HLA-DQB1
- Icosl (icos ligand)
- Ifnar2 (interferon (alpha and beta) receptor 2)
- Ifng (interferon gamma)
- Ighm (immunoglobulin heavy constant mu)
- Igll1 (immunoglobulin lambda-like polypeptide 1)
- Il13 (interleukin 13)
- Il15 (interleukin 15)
- Il2rg (interleukin 2 receptor, gamma chain)
- Il4 (interleukin 4)
- Il6st (interleukin 6 signal transducer)
- Rif1 (replication timing regulatory factor 1)
- Irf4 (interferon regulatory factor 4)
- Itgb2 (integrin beta 2)
- Itpkb (inositol 1,4,5-trisphosphate 3-kinase B)
- Jak3 (Janus kinase 3)
- Jchain (immunoglobulin joining chain)
- Lck (lck proto-oncogene, Src family tyrosine kinase)
- Lig4 (ligase IV, DNA, ATP-dependent)
- Lmbr1l (limb region 1 like)
- Lta (lymphotoxin A)
- Ltb (lymphotoxin B)
- Lyn (Lyn proto-oncogene, Src family tyrosine kinase)
- Malt1 (MALT1 paracaspase)
- Map3k14 (mitogen-activated protein kinase kinase kinase 14)
- Mavs (mitochondrial antiviral signaling protein)
- Metrnl (meteorin, glial cell differentiation regulator-like)
- Msh2 (mutS homolog 2)
- Mtor (mechanistic target of rapamycin kinase)
- Myd88 (myeloid differentiation primary response gene 88)
- Nfat5 (nuclear factor of activated T cells 5)
- Nfkb1 (nuclear factor of kappa light polypeptide gene enhancer in B cells 1, p105)
- Nup98 (nucleoporin 98)
- Pax5 (paired box 5)
- Pik3cd (phosphatidylinositol-4,5-bisphosphate 3-kinase catalytic subunit delta)
- Polq (polymerase (DNA directed), theta)
- Pomt1 (protein-O-mannosyltransferase 1)
- Pou2af1 (POU domain, class 2, associating factor 1)
- Prkcq (protein kinase C, theta)
- Prkdc (protein kinase, DNA activated, catalytic polypeptide)
- Pttg1 (pituitary tumor-transforming gene 1)
- Rac2 (Rac family small GTPase 2)
- Rag1 (recombination activating 1)
- Rag2 (recombination activating gene 2)
- Rasgrp3 (RAS, guanyl releasing protein 3)
- Rel (Rel proto-oncogene, NFKB subunit)
- Rnf168 (ring finger protein 168)
- Rorc (RAR-related orphan receptor gamma)
- Ruvbl2 (RuvB-like AAA ATPase 2)
- Sash3 (SAM and SH3 domain containing 3)
- Cd36 (CD36 molecule)
- Sfn (stratifin)
- Sh2d1a (SH2 domain containing 1A)
- Sharpin (SHANK-associated RH domain interacting protein)
- SLFN12
- Spns2 (SPNS lysolipid transporter 2, sphingosine-1-phosphate)
- Sppl2a (signal peptide peptidase like 2A)
- Stk4 (serine/threonine kinase 4)
- Ticam1 (TIR domain containing adaptor molecule 1)
- Tlr7 (toll-like receptor 7)
- Tnf (tumor necrosis factor)
- Tnfrsf13c (tumor necrosis factor receptor superfamily, member 13c)
- Tnfrsf1a (tumor necrosis factor receptor superfamily, member 1a)
- Tnfsf13b (tumor necrosis factor (ligand) superfamily, member 13b)
- Tnfsf15 (tumor necrosis factor (ligand) superfamily, member 15)
- Tradd (TNFRSF1A-associated via death domain)
- Traf3 (TNF receptor-associated factor 3)
- Trip10 (thyroid hormone receptor interactor 10)
- Trp53bp1 (transformation related protein 53 binding protein 1)
- Vav1 (vav guanine nucleotide exchange factor 1)
- Zap70 (zeta-chain (TCR) associated protein kinase)
- Zeb1 (zinc finger E-box binding homeobox 1)

Gene list: Decreased IgG Level MP:0001805
